ZNF837 (zinc finger protein 837)
Homo sapiens, ChEA3 tissue library, lung

Content: genes co-expressed with the factor in samples of this tissue

Co-expressed genes (300):
POU4F2, NOXRED1, POU3F3, DUSP8P1, RP11-1223D19.5, DUSP8P2, GPR45, DPPA5, U40455.1, RP11-290L1.6, UCP3, LLNLF-136C3.1, RP11-191L9.5, SLC25A6P1, RP1-142F18.2, VN1R87P, GSTA10P, OR4G11P, RP11-54D18.2, OR52E3P, PROP1, REXO1L8P, PCDH8P1, DUX4L9, MED15P6,
CYP1D1P, AC008694.3, NF1P7, SPDYE7P, AC019178.3, ACTR3BP6, RP5-837O21.2, TNRC18P3, AC060834.2, THAP12P6, RP11-15K19.2, TMEM252, TGM6, RP11-417L14.1, PHB1P9, RLIMP2, TRAF6P1, PRODH2, RP11-333A23.2, SH2D7, R3HDM2P2, SLC22A7, CCDC179, PRAMEF33, GARIN1B,
PURG, GAPDHP52, NLRP4, MEIOSIN, PLEKHG7, RP11-80H5.5, ZNF48, RP4-791K14.2, SKOR2, CPLANE2, RPL23AP35, HAO2, AC096664.1, PDF, RS1, METTL27, RP11-159K7.1, EIF1P2, RP11-977G19.10, VSIG8, FASTK, SPATA31D1, ENPP7, OR7E37P, FBF1,
FIGNL2, TUBAL3, C1orf122, SLX9, HNRNPA1P45, AC026369.1, CXorf58, NPAS1, KCNS2, GJA3, AJM1, RP11-52B19.1, HMGN2P21, DDX20, RP11-388M20.7, RP11-290D2.5, RP11-77K12.1, GPS1, KRT18P67, MCAT, UBE2V2P1, LHFPL3, KLHL25, PFN4, PMEL,
NAA11, SLC25A51P2, AC009474.2, GPR3, DUX4, MFAP1P1, KTI12, ANKRD20A9P, PRKRIP1, GABRA1, INCA1, HROB, RP11-366M4.17, HSPD1P16, ZNF282, MTCO1P24, RRP1, RPS3AP30, BCL2L12, LSM6P2, MTND4P20, RP11-328C8.2, RBBP8P1, NXF4, KRT18P28,
RPL7AP3, FAM86HP, MYL11, ZC3HC1, SLC16A11, CCDC137, ANKRD34A, USP5, MMP17, FASTKD4, ZNF653, HSF1, CBARP, RP11-350E12.5, EEF1E1-BLOC1S5, KLF16, NOP2, HNRNPAB, ATXN7L2, DVL2, SIRT6, RP4-740C4.5, AC068134.10, ERI3, RP11-367H5.8,
DLX3, EIF5A, POP1, ZNF865, FANCB, AURKAIP1, TRMT61A, ZNF501, CLDND2, SRSF9, XAB2, GARIN5A, OPRL1, ZFTRAF1, NCDN, U2AF2, FOXI2, TMEM259, FLYWCH2, INGX, RP11-175B9.3, C16orf95, DOHH, GDF5-AS1, DNAAF2,
PKMYT1, ZNF57, TACO1, SHPK, ATP6V1E2, AC026271.5, LIPE, CLCNKB, FOXD2, REEP4, RNF31, MRTFA, SF3A2, CTU2, RP11-423E7.1, EIPR1, TARBP2, KREMEN2, TMEM238, GAPDH, UBE2S, ECSIT, GTPBP3, ALKBH2, ZNF628,
ARMC6, KRT18P34, RRP9, ZNF787, EMD, ECI1, ADCK5, PTBP1, FZR1, SLC4A2, MRPL12, TOE1, RP11-114F3.5, TELO2, KEAP1, MYBBP1A, PCNX3, POLRMT, LAGE3, TRIM32, RP13-258O15.1, BRAT1, DHX37, NDOR1, ABCF1,
NRG2, RP11-687F6.4, CCDC86, YJU2, AP000866.1, TFR2, CCR10, MRM1, CTB-79E8.3, CHTF18, BNIP3P37, HS3ST4, INTS11, VAX2, TUSC1, SLC5A6, EPHA6, WRAP53, HMG20B, SSBP4, CTPS1, DPF1, SACK1H, NOC4L, RNF126,
ABCC11, UFSP1, RHBDD3, ALYREF, IFNL3P1, FSCN1, CLUH, TIMM44, NPM3, GJD3, CCKBR, PROCA1, REXO4, RHOT2, DLX2, HGS, SNRPA, PLEKHN1, KLC2, MAFA, PPAN, PCSK4, RAVER1, FCRLB, YDJC,
ARFGAP1, MLST8, TROAP, PTDSS2, ELAC2, BYSL, STAR, AURKB, CPSF4, OR7E148P, RP11-333E13.4, PFDN6, RITA1, SSH3, RGS20, CTD-2073O6.1, CRIPT, DECR2, FBXO46, ENDOG, FBXL6, PHB2, RP11-883G10.1, RP11-474G23.1, SPATA2
